# 1-alkyl-2-acetylglycerophosphocholine esterase complex

Organism: Danio rerio
Source: Gene Ontology annotations
Aspect: cellular component
Evidence codes: IBA biological aspect of ancestor; ISS sequence or structural similarity

An enzyme complex composed of two catalytic alpha subunits, which form a catalytic dimer, and a non-catalytic, regulatory beta subunit; the catalytic dimer may be an alpha1/alpha1 or alpha2/alpha2 homodimer, or an alpha1/alpha2 heterodimer. Modulates the action of platelet-activating factor (PAF).

Genes annotated directly (3):
- pafah1b1a (platelet-activating factor acetylhydrolase 1b, regulatory subunit 1a): part of, ISS
- pafah1b1b (platelet-activating factor acetylhydrolase 1b, regulatory subunit 1b): part of, ISS
- pafah1b3 (platelet-activating factor acetylhydrolase, isoform Ib, gamma subunit): part of, IBA

Identifier: GO:0008247
Synonyms: 2-acetyl-1-alkylglycerophosphocholine esterase complex; platelet-activating factor acetylhydrolase complex
Parent terms: is a catalytic complex
